Organism: Mus musculus
Source: miEAA, miRPathDB GO Molecular function mature

microRNAs (2):
- mmu-miR-3093-5p
- mmu-miR-710

microRNA set: pyrophosphatase activity
